GO term: carboxylesterase activity
Species: Rattus norvegicus
Database: Gene Ontology annotations
Description: Catalysis of the reaction: a carboxylic ester + H2O = a carboxylate + an alcohol + H+.
Identifier: GO:0106435
Parent terms: is a carboxylic ester hydrolase activity
Aspect: molecular function
Evidence codes: EXP inferred from experiment; IBA biological aspect of ancestor; IDA direct assay; IEA electronic annotation; ISO sequence orthology; ISS sequence or structural similarity

Genes annotated directly (9):
- Aldh2 (aldehyde dehydrogenase 2 family member): enables, ISS; ISO
- Ces1c (carboxylesterase 1C): enables, IDA PMID:3360755; IEA; IBA
- Ces1d (carboxylesterase 1D): enables, EXP PMID:1429692; IEA; IBA; ISO
- Ces2a (carboxylesterase 2A): enables, IDA PMID:12230550; IBA
- Ces2c (carboxylesterase 2C): enables, IBA
- Ces2e (carboxylesterase 2E): enables, IBA; ISO
- Ces2h (carboxylesterase 2H): enables, IEA; IBA; ISO
- Ovca2 (OVCA2 serine hydrolase domain containing): enables, IEA; ISO
- Tnfaip6 (TNF alpha induced protein 6): enables, IEA; ISO

Genes annotated directly: enables, IEA; IBA (11):
Ces1a, Cesl1, Ces2el1, Ces1dl1, Ces4a, Ces2i, Ces5a, Ces1e, Ces2j, Ces2f, Ces1f

Genes annotated directly: enables, IEA (6):
Ces2g, Ces2b, Faah, Bche, Ces2, Cel
